Phenotype: EEG with central sharp waves
Species: Homo sapiens
Database: Human Phenotype Ontology gene annotations
Description: EEG with sharp waves in the central region, i.e., sharp transient waves of a duration between 80 and 200 msec.
Identifier: HP:0011293
Parent terms: is a EEG with focal sharp waves; is a EEG with central epileptiform discharges

Genes with this phenotype in their diseases (1):
- UNC13A (unc-13 homolog A): intellectual developmental disorder with seizures and dysmorphic facies (OMIM:621457, 1/1)
